Compounds and their targets, DGIdb
Organism: Homo sapiens

XELOX: DPYD (PharmGKB); TYMS (PharmGKB)
RO-09-4889: DPYD (TTD)
ENILURACIL: DPYD (inhibitor; ChEMBL, TTD, TdgClinicalTrial); TYMS (NCI)
GIMERACIL: DPYD (inhibitor; ChEMBL, TdgClinicalTrial)
RO0094889: DPYD (inhibitor; GuideToPharmacology)
RO-25-6981: DRD1 (DTC)
NIPECOTIC ACID: DRD1 (DTC)
SK&F-86466: DRD1 (DTC)
ZIMELDINE: DRD1 (DTC)
PRECLAMOL: DRD1 (DTC)
OPIPRAMOL: DRD1 (DTC)
BENZOXATHIAN: DRD1 (DTC); ARSA (DTC)
(-)-STEPHOLIDINE: DRD1 (DTC); DRD2 (inhibitor; DTC, GuideToPharmacology)
APOCIDEINE: DRD1 (DTC); EHMT2 (DTC)
TYRAMINE: DRD1 (DTC); HTR3A (DTC); TAAR1 (DTC)
JL-18: DRD1 (DTC); NFKB1 (DTC)
DROTRECOGIN ALFA: DRD1 (PharmGKB); F5 (inhibitor; GuideToPharmacology, PharmGKB, TEND, TTD, TdgClinicalTrial); F8 (inhibitor; GuideToPharmacology, TEND, TTD, TdgClinicalTrial)
ACETOPHENAZINE: DRD1 (TEND, TdgClinicalTrial); DRD2 (TEND, TTD, TdgClinicalTrial); AR (DTC)
BSF-78438: DRD1 (TTD)
DAS-431 IV: DRD1 (TTD)
Intranasal apomorphine: DRD1 (TTD); DRD2 (TTD)
D1 agonist D2 antagonist: DRD1 (TTD); DRD2 (TTD)
SKF-82958: DRD1 (agonist; DTC, GuideToPharmacology); EHMT2 (DTC)
ECOPIPAM: DRD1 (inhibitor; ChEMBL, TTD, TdgClinicalTrial)
[125I]SCH23982: DRD1 (inhibitor; GuideToPharmacology)
ECOPIPAM HYDROCHLORIDE: DRD1 (inhibitor; GuideToPharmacology); DRD5 (inhibitor; GuideToPharmacology)
MEVIDALEN: DRD1 (modulator, positive modulator; ChEMBL, GuideToPharmacology)
LY3154885: DRD1 (modulator; GuideToPharmacology)
UCM-1306: DRD1 (modulator; GuideToPharmacology)
5-OH-DPAT: DRD2 (DTC)
XP-21279: DRD2 (TTD)
PMID29334795-Compound-62: DRD2 (TTD)
PMID29334795-Compound-66: DRD2 (TTD)
CGS-15873A: DRD2 (TTD)
S32504: DRD2 (TTD)
N-0923: DRD2 (TTD)
PD-143188: DRD2 (TTD)
Lu-02-750: DRD2 (TTD)
F-15063: DRD2 (TTD)
PMID29334795-Compound-67: DRD2 (TTD)
